# GOBP_REGULATION_OF_SKELETAL_MUSCLE_TISSUE_REGENERATION

Organism: Homo sapiens
Source: MSigDB 2026.2.Hs, GO biological process

regulation of skeletal muscle tissue regeneration

Members (10):
- ABHD17A (abhydrolase domain containing 17A, depalmitoylase)
- CAPN3 (calpain 3)
- CD36 (CD36 molecule (CD36 blood group))
- IGF1 (insulin like growth factor 1)
- MAPK1 (mitogen-activated protein kinase 1)
- MYOZ1 (myozenin 1)
- P2RX5 (purinergic receptor P2X 5)
- PPARD (peroxisome proliferator activated receptor delta)
- SOX15 (SRY-box transcription factor 15)
- SPAAR (small regulatory polypeptide of amino acid response)

Exact source: GO:0043416
